# role of pi3k subunit p85 in regulation of actin organization and cell migration

Organism: Homo sapiens
Source: Harmonizome dataset Biocarta Pathways
Set type: pathway
Association: protein-pathway associations from curated pathways
Measurement: association by literature curation

Genes (16):
ARPC3, ARPC2, PAK1, CDC42, ACTR3, PDGFA, PIK3R1, PDGFRA, RHOA, ACTR2, RAC1, PIK3CA, ARPC1B, ARPC4, WASL, ARPC1A

Link: http://cgap.nci.nih.gov/Pathways/BioCarta/h_cdc42racPathway
